Leukocyte, Peripheral blood
Homo sapiens, CellMarker 2.0

Cell Ontology: CL:0000738
Papers: Molecular characterization and expression of a novel human leukocyte cell-surface marker homologous to mouse Ly-9. Blood 2001 (PMID 11369645) | Selective uptake of indocyanine green by reticulocytes in circulation. Investigative ophthalmology & visual science 2003 (PMID 14507897) | A humanized mouse model of tuberculosis. PloS one 2013 (PMID 23691024)
Tissue: Peripheral blood
Condition: normal

Marker genes (2):
- Ly-9: experiment (PMID 11369645)
- PTPRC (protein tyrosine phosphatase receptor type C): reported as CD45; experiment (PMID 14507897, 23691024)
